Organism: Drosophila melanogaster
Source: FlyBase phenotype annotations (phenotypic class, or the anatomical structure affected)

Genes whose perturbation gives this phenotype (6):
- Bx (Beadex): Bx<A523> PMID:24566770
- drd (drop dead): drd<lwf> PMID:19500585; drd<lwf> PMID:18719404; drd<1> PMID:33599608; 1 more
- Hand (hand): Hand<173> PMID:17904115
- Nazo (nazo): Nazo<KO> (adult stage, nutrition conditional) PMID:38335241
- Piezo (piezo): Piezo<KO> PMID:33599608
- Six4 (Six4): Six4<131> PMID:11470409

Phenotype: crop
Pedunculate sac evaginating from the adult foregut just before it meets the midgut. It is a bi-lobed structure capable of considerable extension, whose function is the storage of ingested liquid food.
Identifier: FBbt:00003133
Synonyms: pedunculate crop
Parent terms: is a diverticulum of gut; part of adult foregut
